# IMPA1

Organism: Homo sapiens
Source: Harmonizome dataset Pathway Commons Protein-Protein Interactions
Set type: interacting protein
Association: protein-protein associations from low-throughput or high-throughput protein-protein interaction data
Measurement: association by data aggregation

inositol(myo)-1(or 4)-monophosphatase 1. This gene encodes an enzyme that dephosphorylates myo-inositol monophosphate to generate free myo-inositol, a precursor of phosphatidylinositol, and is therefore an important modulator of intracellular signal transduction via the production of the second messengers myoinositol 1,4,5-trisphosphate and diacylglycerol. This enzyme can also use myo-inositol-1,3-diphosphate, myo-inositol-1,4-diphosphate, scyllo-inositol-phosphate, glucose-1-phosphate, glucose-6-phosphate, fructose-1-phosphate, beta-glycerophosphate, and 2'-AMP as substrates. This enzyme shows magnesium-dependent phosphatase activity and is inhibited by therapeutic concentrations of lithium. Inhibition of inositol monophosphate hydroylosis and subsequent depletion of inositol for phosphatidylinositol synthesis may explain the anti-manic and anti-depressive effects of lithium administered to treat bipolar disorder. Alternative splicing results in multiple transcript variants encoding distinct isoforms. A pseudogene of this gene is also present on chromosome 8q21.13. [provided by RefSeq, Dec 2014] (NCBI Entrez Gene Database, 3612)

Genes (126):
SLC27A4, MYO1B, RPS3, TECR, DHCR7, HNRNPU, NOTCH3, DOCK8, STT3A, TNXB, CTNNB1, SMPD4, TRIM23, PMM1, ATAD3A, SLC25A5, SEC61A1, NUCLEOLIN, INTS5, ATP2A2, SFMBT1, DDX21, MYO1C, ATP1A1, DHX33,
ADGRF5, SMARCA1, NOC2L, UBC, RBSN, KRT9, ELAVL1, LRPPRC, ALB, IMMT, XRCC6, WRN, RB1, ZNF300, XRCC5, NDUFS1, AKAP8, SLC25A3, SLC16A3, SCD, HELLS, SLC2A1, TMEM33, TRRAP, NAT10,
AFG3L2, TFRC, HSPA5, NPLOC4, HADHA, AHCTF1, PGAP1, SUMO2, NUP93, NUP205, EFTUD2, SP1, RAB13, TCF7L2, E2F3, TAF1, DHX9, EEF1A1, INTS3, MYO6, ZNF148, LMNA, TRIM28, AGPAT5, MSH2,
MSH6, TCERG1, L3MBTL3, NUMA1, NCAPG, UBA52, ZBED4, CCDC9, RHOT1, PRKDC, DDB1, CALB1, HSPA9, DDX41, MATR3, SUN2, LBR, ACADS, GPAM, NUP98, SLC25A10, KDM1A, ALPI, GTPBP2, PARP1,
RHOT2, CTNNA1, RFC1, INTS6, ITGB1, S100B, CPT1A, MYBBP1A, HLTF, KRT1, KRT14, POLG, NOLC1, NXF1, ZC3H11A, HSPA6, PCLO, ENOX2, CEBPZ, CLASP1, SLC25A6, RPS27L, SHOC2, GPD2, KAT2A,
SLC25A4

Link: http://www.ncbi.nlm.nih.gov/gene/3612
